schwannomatosis
Drosophila melanogaster, Alliance of Genome Resources disease annotations

A RASopathy characterized by the development of schwannomas or hybrid nerve sheath tumors.

Identifier: DOID:3204
Synonyms: congenital cutaneous neurilemmomatosis; neurilemmomatosis; neurinomatosis; SWN
Parent terms: is a RASopathy; is a neurilemmoma; is a neurofibromatosis
Child terms with annotated genes: schwannomatosis 1 (1); schwannomatosis 2 (1); vestibular schwannomatosis (2)
Evidence codes: IEA electronic annotation

Associated genes (3):
- Snr1 (Snf5-related 1): implicated via orthology, IEA based on SMARCB1 (Hsa)
- Lztr1 (Leucine zipper like transcription regulator 1): implicated via orthology, IEA based on LZTR1 (Hsa)
- Coq6 (Coenzyme Q6): implicated via orthology, IEA based on COQ6 (Sce)

Further genes annotated to more specific terms (1):
- Mer (Merlin)
